Gene set: Congenital mumps
Species: Homo sapiens
Database: Enrichr library Rare Diseases AutoRIF ARCHS4 Predictions
Set type: genes associated with a disease
Resource: https://amp.pharm.mssm.edu/geneshot/

Genes (200):
DPYS, AGXT, C2, MLXIPL, NR1I2, LGALS9, PPP6R2, G6PC1, CICP14, SERPINF2, MAN2C1, ACOX2, ALB, SDS, ARSA, SEMA4G, MTND4P20, MAT1A, SLC25A47, ADH1A, MST1, TMT1A, CTDSP1, HNMT, A2M,
PHKA2, TMEM176A, VTN, ABCC6, HSD17B6, UBR4, MYO1G, ACSM5, CYP4A22, APOC1, MST1P2, MYO9B, CRYL1, ASGR1, PRKCD, C3, EPHX1, SLC22A1, ADH1B, ITIH3, CYP2D6, CYP4F12, UROC1, MASP2, PAH,
SELENOP, ADH6, SLC22A7, CFB, ARHGAP4, TOM1, HGD, TPCN1, NUCB1, ABHD14B, GAA, ITIH2, HAO1, SERPINA4, CIDEB, APOF, HAAO, PCK1, PROC, C5, C4A, ALDH4A1, APOA5, GRAMD4, HGFAC,
CYP2E1, SZT2, TGOLN2, SRRM2, EML3, C1RL, HPR, CD302, ACAA1, RP5-966M1.6, FTCD, APOC4-APOC2, FMO5, STAT5A, PRODH2, GYS2, SAA4, C3P1, SLC17A9, SEC16B, C6, SERPIND1, ORM2, RXRA, ASGR2,
SLC66A2, ARG1, GJB1, BCL3, SNTB1, FBRS, TFR2, ALDH2, GAK, SERPINA1, KHNYN, CYP4A11, UNC13D, GLYCTK, H6PD, POR, HPN, HPX, ORM1, DNM2, WDR81, HNF4A, SLC38A3, F11, PNPLA2,
STXBP2, AP5Z1, CPN2, F2, ENGASE, APOH, SERPING1, TMPRSS6, GRK2, STAB2, SUN2, CFHR3, CLASRP, NR1H4, MBL2, UGT2B10, OAF, FCGRT, F7, STAT6, WDTC1, RP11-903H12.5, RP4-608O15.3, ANAPC2, CEBPA,
FGA, MGAT1, CD5L, AGT, AMBP, AMDHD1, GLYAT, GRN, APOC2, ITIH4, SLC2A2, RBP5, FGB, PLG, CYP2C8, ADH4, IGFALS, F5, HPD, SERPINA11, FGL1, CABIN1, RNASE4, C8A, C8B,
CPB2, F12, LENG8, UGT2B7, CYP2C9, TNFRSF14, SRCAP, C4BPA, AGPAT2, GNMT, AFM, ARAP1, CFHR5, TYK2, ADH1C, MAP3K11, CYTH1, MAN2B1, TEP1, HP, ZSWIM8, TBC1D2B, ITIH1, SERPINC1, F9
